Organism: Macaca mulatta
Source: Gene Ontology annotations
Aspect: biological process
Evidence codes: IEA electronic annotation

Genes annotated directly (1):
- CD81 (CD81 molecule): involved in, IEA

GO term: macrophage fusion
The binding and fusion of a macrophage to one or more other cells to form a multinucleated cell.
Identifier: GO:0034238
Parent terms: is a syncytium formation by cell-cell fusion
